microRNA set: Golim4
Species: Mus musculus
Database: miEAA, miRTarBase mature

microRNAs (3):
mmu-miR-425-5p, mmu-miR-190a-5p, mmu-miR-15a-5p
